GO term: ribose phosphate metabolic process
Species: Pseudomonas aeruginosa PAO1
Database: Gene Ontology annotations
Description: The chemical reactions and pathways involving ribose phosphate, any phosphorylated ribose sugar.
Identifier: GO:0019693
Synonyms: ribose phosphate metabolism
Parent terms: is a organophosphate metabolic process; is a carbohydrate derivative metabolic process
Child terms with annotated genes: ribonucleotide metabolic process (69); ribose phosphate biosynthetic process (58); 5-phosphoribose 1-diphosphate metabolic process (2)
Aspect: biological process
Evidence codes: IBA biological aspect of ancestor

Genes annotated directly (2):
- aspP (adenosine diphosphate sugar pyrophosphatase): involved in, IBA
- PA5176 (ADP-ribose diphosphatase NudE): involved in, IBA

Further genes annotated to more specific terms (71):
adk, amn, apt, atpA, atpB, atpC, atpD, atpE, atpF, atpG, atpH, carA, carB, cyaA, cyaB, cysQ, eno, fda, fliI, gap, glk, gmk, guaA, guaB, ndk,
PA0141, PA0935, PA1211, PA1345, PA1697, PA1944, PA2268, PA2428, PA3373, PA3516, PA3517, PA4645, PA5298, pgi, pgk, pgm, prs, purA, purB, purC, purD, purE, purF, purH, purK,
purL, purM, purN, purT, purU1, purU2, pvdF, pykA, pykF, pyrB, pyrC, pyrD, pyrE, pyrF, pyrG, pyrH, relA, ribF, spoT, tpiA, upp
